Transcription factor: PITX2 (paired like homeodomain 2)
Species: Homo sapiens
Database: ChEA3 tissue library, muscle
Content: genes co-expressed with the factor in samples of this tissue

Co-expressed genes (300):
RSPO2 EGFLAM HOXA13 LCN9 FLT1 ADAMTS20 EVX1 ENTPD3 LRFN5 SST RSPO4 HOXD12 TMEM63C CTAGE3P HOXD9 AFAP1L2 PCDH17 ST6GALNAC3 FGFR2 GPR20 DRD2 CCDC184 ATP7B GGT1 TEK
CXCL14 CNTFR LY6G6D RP11-84C10.1 SEZ6L PITX1 TSHZ1 DIO3 AC009014.3 IL2RB SLC37A1 AKAP4 STRA6 EVX2 ARSI SLC22A3 RP11-393M18.5 HOXD11 ELOVL2 RP11-3L10.3 PROK1 SLC39A2 SYT10 HTR1E PCDH19
LUM EGFL6 RBP3 H2AJ TTLL6 PRAC2 LRP4 MDK PDZD4 IQGAP2 MBNL3 LRRN2 NPY1R RP11-3L10.2 HOXA11 ARHGEF3 AC012512.1 TMEM88 DAMA-236L13.19 TMEM278 DLGAP3 FABP5 PFN1P9 C2CD4C KDR
L1CAM STXBP6 TDO2 FIGNL2 UNC5C HOXD10 GFRA3 KRT127P TAFA5 GNG13 TBX4 FRZB LINGO2 SULT1C4 MDFI LIMD2 APCDD1 MERTK EFNA2 MMP28 BAMBI LINGO1 PRAG1 GALNT8 ART5
KLF2P1 DADB-110M10.7 XXBAC-BPG32J3.19 KCNQ2 SSX4 SSX4B FGFBP3 RP11-478H13.4 VTN PALM3 NPW PPP3CA RNASEH1P1 ABCA4 NDUFB4P11 MEST P2RY1 AC243734.1 MIIP GUCA1A KRT19P2 CRB2 RP11-500M10.1 CYP2A13 COL3A1
MAFB OGFRL1 PARD6G SLC22A2 AC009133.22 CPXM1 KIF26A ENTREP2 INKA1 PRR16 ZNF641 APLNR GNAI1 RP11-350D17.3 CSRNP1 NPY ARID3A LOC401913 CHSY3 NXN CELSR3 SNX18P4 LAMC3 SSXP10 DKK2
PDPN SEZ6L2 FREM1 SMCO3 PALD1 MVD EGR2 SH2D2A B4GALNT4 IGDCC3 LAMP5 HOXA10 ASB17 CTB-60B18.23 AQP1 ABI3 MCRIP2P1 PRAC1 ATP12A RASGEF1A RP11-1053O12.1 HOXB13 NPBWR2 SPINK6 REN
RP11-476I15.6 IGFL2 LA16C-349E11.1 CRHBP KRT16 BAHCC1 TMEM215 MTHFD2P2 KRT6C GLCCI1 HS3ST3B1 KRT6B GTPBP6 ISM1 CHST2 CSRP2 CTD-2105E13.6 TSPAN18 ANO1 CDC34 RABL6 CYYR1 PABPC4L IGDCC4 BEGAIN
LRRC4C COL5A1 RHOU PMP22 RP11-736N17.11 DUSP7 HOXC6 FAM110B SALL4 CYCSP19 HAND2 RAMP2 HMGA2 RP11-552E4.3 RP4-799G3.1 HOXC4 OR52K3P TIAM1 ARHGEF4 LY6H TGFBR3 TNFRSF18 CILP2 RSPO3 KHDRBS3
DRD4 TMEM190 LIN28A MEIS3P2 NRP2 RP11-80H5.5 FBN3 SRP68 KRT16P1 SLC16A5 IGLON5 NLGN4X SPATA31E1 ELFN1 EGFL7 PDLIM7 SPTBN2 KANK4 REPIN1 SMOC1 TNFRSF4 CCDC33 TPBGL KSR1 SIVA1
KRT6A ASB13 FAM163B RP11-864I4.1 MVB12B PDZRN3 ST3GAL2 CLPSL2 DPPA2 ODAPH CMKLR1 RERG LRRC3 GADD45G PCTP SCUBE1 FIZ1 ABT1 HUNK HTR1A CENPVL3 BCL2L12 GPX5 RPP25 RNASE13
KCNN2 YTHDF1 SULT4A1 MCHR1 CD83 PCBP4 ALKBH7 NUDT10 CTCF RP4-595K12.2 SPNS2 NAT2 PRRT4 WBP11 CDKN1C CTC-429P9.4 TAF6L IER2 GARIN5B MINAR1 HOXB8 PCDH10 BAIAP3 NFKBIZ PMF1
